# response to carbon monoxide

Organism: Bos taurus
Source: Gene Ontology annotations
Aspect: biological process
Evidence codes: ISA sequence alignment

Any process that results in a change in state or activity of a cell or an organism (in terms of movement, secretion, enzyme production, gene expression, etc.) as a result of a carbon monoxide (CO) stimulus.

Genes annotated directly (1):
- KCNMA1 (potassium calcium-activated channel subfamily M alpha 1): involved in, ISA PMID:8973172

Identifier: GO:0034465
Parent terms: is a response to oxygen-containing compound
